Gene list: TG(24:0/20:4(8Z,11Z,14Z,17Z)/20:3n6)
Species: Homo sapiens
Database: Harmonizome dataset HMDB Metabolites of Enzymes
Link: http://www.hmdb.ca/metabolites/HMDB47617
Set type: metabolite
Association: protein-metabolite associations by manual literature curation
Measurement: association by literature curation

Genes (34):
APOA1 APOA4 APOA5 APOB APOC3 APOE CD36 CEL CES1 CETP CPT1A CPT1B CPT2 DGAT1 DGAT2 LIPA LIPC LIPE LIPF LIPG LPL MGLL MOGAT1 MOGAT2 MOGAT3
MTTP P4HB PLB1 PNLIP PNLIPRP1 PNLIPRP2 PNPLA3 PNPLA4 SLC27A1
